Organism: Homo sapiens
Source: Orphanet rare diseases and associated genes

Associated genes (1):
- NFIX (nuclear factor I X): disease-causing germline mutation(s), PMID:20673863 PMID:22301465 PMID:25118028

Disease: Malan overgrowth syndrome
A rare multisystemic genetic disorder characterized by a characteristic facial features with macrocephaly, overgrowth in infancy, intellectual disability and behavioral problems including anxieties and aggressiveness.
Identifier: ORPHA:420179
Parent terms: is a Overgrowth syndrome; is a Multiple congenital anomalies/dysmorphic syndrome-intellectual disability; is a Genetic multiple congenital anomalies/dysmorphic syndrome-intellectual disability
